Organism: Mus musculus
Source: miEAA, GO Annotations indirect mature

microRNAs (10):
- mmu-miR-3064-3p
- mmu-miR-149-5p
- mmu-miR-324-3p
- mmu-miR-15a-5p
- mmu-miR-665-3p
- mmu-miR-17-5p
- mmu-miR-297a-5p
- mmu-miR-26a-5p
- mmu-miR-693-5p
- mmu-miR-3058-5p

microRNA set: extrinsic component of phagophore assembly site membrane (GO:0097632)
